Relations of Homo sapiens NOP2 in curated interaction databases, through Pathway Commons

NOP2 interacts with AATF (BioGRID) [PMID 31363146]; ACE2 (BioGRID) [PMID 36057605]; ACTC1 (BioGRID) [PMID 30890647]; ADARB1 (BioGRID) [PMID 33961781]; ALYREF (BioGRID) [PMID 26344197]; ANLN (BioGRID) [PMID 31586073]; APEX1 (BioGRID) [PMID 28986522, 34079125]; ARHGAP24 (BioGRID) [PMID 36168627]; ARIH2 (BioGRID) [PMID 31253590]; ARL4D (BioGRID) [PMID 35844135]; ARMC5 (BioGRID) [PMID 35687106]; ASH1L (BioGRID) [PMID 33961781]; ATG16L1 (BioGRID) [PMID 30196744]; ATP1A1 (BioGRID) [PMID 35681168]; AURKB (BioGRID) [PMID 31586073]; B2M (IntAct) [PMID 28169297]; BAG6 (IntAct/BioGRID) [PMID 26496610]; BBX (BioGRID) [PMID 33961781]; BIRC3 (BioGRID) [PMID 30948266]; BMI1 (IntAct/BioGRID) [PMID 34316702]; BMS1 (BioGRID) [PMID 33961781]; BOP1 (BioGRID) [PMID 22939629]; BRCA1 (BioGRID) [PMID 25184681, 26831064]; BRD4 (BioGRID) [PMID 31239290]; BRD7 (BioGRID) [PMID 30940648].
NOP2 interacts with BRF1 (BioGRID) [PMID 30413534]; BRIX1 (BioGRID) [PMID 26344197, 33961781]; BUD13 (BioGRID) [PMID 33961781]; CAND1 (IntAct/BioGRID) [PMID 21145461]; CBX8 (IntAct/BioGRID) [PMID 21282530]; CC2D2A (IntAct/BioGRID) [PMID 26638075]; CCDC137 (BioGRID) [PMID 33961781]; CCDC8 (BioGRID) [PMID 24711643]; CCNF (BioGRID) [PMID 33729478, 36114006]; CDC14A (BioGRID) [PMID 28675297]; CDC42 (BioGRID) [PMID 31478661]; CDC5L (BioGRID) [PMID 26344197]; CDCA7L (IntAct/BioGRID) [PMID 25416956]; CDK12 (BioGRID) [PMID 33961781]; CDK2 (BioGRID) [PMID 26344197]; CDK9 (BioGRID) [PMID 26209609]; CEBPZ (BioGRID) [PMID 26344197, 33961781]; CENPA (BioGRID) [PMID 34079125]; CENPK (IntAct/BioGRID) [PMID 30021884]; CENPV (BioGRID) [PMID 33961781]; CEP250 (BioGRID) [PMID 23443559]; CEP70 (IntAct/BioGRID) [PMID 25416956]; CFTR (IntAct) [PMID 36012204]; CHCHD1 (BioGRID) [PMID 32877691]; CHD3 (BioGRID) [PMID 28977666].
NOP2 interacts with CHD4 (BioGRID) [PMID 28977666]; CHMP4B (BioGRID) [PMID 31586073]; CHMP4C (BioGRID) [PMID 31586073]; CIT (BioGRID) [PMID 31586073]; CNBP (IntAct/BioGRID) [PMID 28514442]; COPS5 (IntAct/BioGRID) [PMID 21145461]; CPNE4 (IntAct/BioGRID) [PMID 28514442]; CRY1 (IntAct) [PMID 23133559]; CSNK2A2 (BioGRID) [PMID 26344197]; CUL1 (IntAct/BioGRID) [PMID 21145461]; CUL3 (IntAct/BioGRID) [PMID 21145461, 35563538]; CUL7 (BioGRID) [PMID 24711643]; CYLD (BioGRID) [PMID 27591049]; DCPS (BioGRID) [PMID 29478914]; DDRGK1 (BioGRID) [PMID 32807901]; DDX17 (HPRD) [PMID 15848144]; DDX18 (BioGRID) [PMID 26344197]; DDX21 (BioGRID) [PMID 22939629, 33961781]; DDX23 (BioGRID/HPRD) [PMID 15848144, 34079125]; DDX24 (BioGRID) [PMID 26344197, 35864588]; DDX27 (BioGRID) [PMID 33961781]; DDX31 (BioGRID) [PMID 33961781]; DDX47 (BioGRID) [PMID 26344197]; DDX5 (HPRD) [PMID 15848144]; DDX51 (BioGRID) [PMID 33961781].
NOP2 interacts with DDX52 (BioGRID) [PMID 33961781]; DDX54 (BioGRID) [PMID 33961781]; DDX56 (BioGRID) [PMID 26344197]; DGCR8 (IntAct/BioGRID) [PMID 28514442, 33961781]; DHX40 (BioGRID) [PMID 34079125]; DHX8 (BioGRID) [PMID 26186194]; DHX9 (HPRD) [PMID 15848144]; DKC1 (BioGRID) [PMID 26344197]; DNAJB6 (BioGRID) [PMID 33957083]; DNAJC1 (BioGRID) [PMID 33957083]; DNAJC2 (BioGRID) [PMID 33957083]; DNAJC9 (BioGRID) [PMID 33957083]; DOT1L (BioGRID) [PMID 35850772]; DUX4 (IntAct/BioGRID) [PMID 26816005]; EBNA1BP2 (BioGRID) [PMID 22939629, 26344197, 33961781]; ECT2 (BioGRID) [PMID 31586073]; EED (IntAct/BioGRID) [PMID 24457600, 26496610]; EFTUD2 (BioGRID/HPRD) [PMID 15848144, 28515276]; EIF2AK2 (IntAct/BioGRID) [PMID 21903422]; EIF3E (IntAct/BioGRID) [PMID 26496610]; EIF6 (BioGRID) [PMID 22939629, 34079125]; ELAVL1 (HPRD) [PMID 15848144]; ELF3 (IntAct/BioGRID) [PMID 35140242]; EP300 (BioGRID) [PMID 33742100]; EPHA1 (IntAct/BioGRID) [PMID 35384245].
NOP2 interacts with ESR1 (IntAct/BioGRID) [PMID 21182205, 33731348]; ETV4 (IntAct/BioGRID) [PMID 35140242]; EZH2 (BioGRID) [PMID 24457600]; FANCD2 (BioGRID) [PMID 31180492]; FBL (IntAct/BioGRID/HPRD) [PMID 9654073, 15848144, 26344197, 29568061, 34079125]; FGF11 (BioGRID) [PMID 28027390]; FMR1 (IntAct) [PMID 32525608]; FTSJ3 (BioGRID) [PMID 22939629, 26344197, 33961781]; FZR1 (BioGRID) [PMID 33306668]; G3BP1 (IntAct) [PMID 34901782]; G3BP2 (IntAct) [PMID 34901782]; GABARAP (IntAct) [PMID 20562859]; GABARAPL2 (IntAct) [PMID 20562859]; GLYR1 (BioGRID) [PMID 33961781]; GNL3 (BioGRID) [PMID 22939629]; GPATCH4 (IntAct/BioGRID) [PMID 28514442]; GRB10 (IntAct/BioGRID) [PMID 31980649]; GRB7 (BioGRID) [PMID 34718347]; GRSF1 (BioGRID) [PMID 32877691]; GRWD1 (BioGRID) [PMID 29991511]; GTPBP10 (BioGRID) [PMID 33961781]; GTPBP4 (BioGRID) [PMID 26344197]; H1-1 (BioGRID) [PMID 33961781]; H1-10 (HPRD) [PMID 15848144]; H1-2 (IntAct/BioGRID/HPRD) [PMID 15848144, 30021884].
NOP2 interacts with H1-4 (IntAct/BioGRID) [PMID 28514442, 33961781]; H1-5 (IntAct/BioGRID) [PMID 30021884]; H1-8 (BioGRID) [PMID 33961781]; H2BC21 (IntAct/BioGRID) [PMID 30021884]; H2BC9 (IntAct/BioGRID) [PMID 30021884]; H3-4 (IntAct/BioGRID) [PMID 30021884]; H3-7 (BioGRID) [PMID 30021884]; H3C1 (IntAct/BioGRID) [PMID 29568061, 36089195]; H3C10 (IntAct/BioGRID) [PMID 29568061, 36089195]; H3C11 (IntAct/BioGRID) [PMID 29568061, 36089195]; H3C12 (IntAct/BioGRID) [PMID 29568061, 36089195]; H3C13 (IntAct) [PMID 30021884]; H3C14 (IntAct) [PMID 30021884]; H3C15 (IntAct) [PMID 30021884]; H3C2 (IntAct/BioGRID) [PMID 29568061, 36089195]; H3C3 (IntAct/BioGRID) [PMID 29568061, 36089195]; H3C4 (IntAct/BioGRID) [PMID 29568061, 36089195]; H3C6 (IntAct/BioGRID) [PMID 29568061, 36089195]; H3C7 (IntAct/BioGRID) [PMID 29568061, 36089195]; H3C8 (IntAct/BioGRID) [PMID 29568061, 36089195]; H4C1 (BioGRID) [PMID 30804502]; H4C11 (BioGRID) [PMID 30804502]; H4C12 (BioGRID) [PMID 30804502]; H4C13 (BioGRID) [PMID 30804502]; H4C14 (BioGRID) [PMID 30804502].
NOP2 interacts with H4C15 (BioGRID) [PMID 30804502]; H4C16 (BioGRID) [PMID 30804502]; H4C2 (BioGRID) [PMID 30804502]; H4C3 (BioGRID) [PMID 30804502]; H4C4 (BioGRID) [PMID 30804502]; H4C5 (BioGRID) [PMID 30804502]; H4C6 (BioGRID) [PMID 30804502]; H4C8 (BioGRID) [PMID 30804502]; H4C9 (BioGRID) [PMID 30804502]; HDAC11 (IntAct/BioGRID) [PMID 23752268]; HDAC5 (BioGRID) [PMID 21081666]; HDAC6 (BioGRID) [PMID 35676659]; HDAC9 (IntAct/BioGRID) [PMID 23752268]; HDGF (IntAct/BioGRID) [PMID 21907836]; HDLBP (BioGRID) [PMID 36244648]; HERPUD1 (BioGRID) [PMID 36348010]; HMGB1 (IntAct/BioGRID) [PMID 29721183]; HNRNPA1 (HPRD) [PMID 15848144]; HNRNPA2B1 (HPRD) [PMID 15848144]; HNRNPA3 (HPRD) [PMID 15848144]; HNRNPC (HPRD) [PMID 15848144]; HNRNPK (HPRD) [PMID 15848144]; HNRNPL (HPRD) [PMID 15848144]; HNRNPR (HPRD) [PMID 15848144]; HNRNPU (IntAct/BioGRID/HPRD) [PMID 15848144, 22939629, 26496610].
NOP2 interacts with HP1BP3 (BioGRID) [PMID 22939629]; HSPA1A (BioGRID) [PMID 32687490]; HSPA1B (BioGRID) [PMID 32687490]; HSPA7 (BioGRID) [PMID 32687490]; HSPA8 (BioGRID) [PMID 32687490]; IFI16 (IntAct/BioGRID) [PMID 25665578, 31665637]; IFI44L (HPRD) [PMID 15848144]; ILF2 (IntAct/BioGRID) [PMID 26186194, 28514442]; IMP4 (BioGRID) [PMID 33961781]; JUN (IntAct) [PMID 25609649]; KIF14 (BioGRID) [PMID 31586073]; KIF20A (BioGRID) [PMID 31586073]; KIF23 (BioGRID) [PMID 31586073]; KLF4 (IntAct/BioGRID) [PMID 35140242]; KNOP1 (IntAct/BioGRID) [PMID 28514442]; KPNA6 (IntAct/BioGRID) [PMID 25416956]; KRR1 (BioGRID) [PMID 26344197]; LATS1 (BioGRID) [PMID 35941108]; LGR4 (BioGRID) [PMID 24639526]; LHX2 (IntAct/BioGRID) [PMID 35140242]; LIN28A (IntAct/BioGRID) [PMID 24778252, 34816099]; LMNA (BioGRID) [PMID 25948554]; LMNB1 (BioGRID) [PMID 35271311]; LOXL2 (BioGRID) [PMID 31409639]; MACROH2A2 (IntAct/BioGRID) [PMID 28514442].
NOP2 interacts with MAGEB10 (IntAct/BioGRID) [PMID 28514442]; MAGEB2 (BioGRID) [PMID 33961781]; MAK16 (IntAct/BioGRID) [PMID 28514442]; MAP2K1 (IntAct/BioGRID) [PMID 31980649]; MAP3K1 (IntAct) [PMID 14743216]; MAP4K4 (BioGRID) [PMID 26344197]; MATR3 (BioGRID) [PMID 29511296]; MCM5 (BioGRID) [PMID 25963833]; MCM7 (IntAct) [PMID 23764002]; MCRS1 (BioGRID/HPRD) [PMID 9654073]; MECP2 (IntAct/BioGRID) [PMID 28514442]; MED4 (IntAct/BioGRID) [PMID 25281560]; MEN1 (BioGRID) [PMID 35850772]; METTL14 (IntAct/BioGRID) [PMID 29507755]; MINK1 (BioGRID) [PMID 26344197]; MKI67 (HPRD) [PMID 15848144]; MNDA (IntAct/BioGRID) [PMID 25665578]; MOV10 (BioGRID) [PMID 22658674]; MPHOSPH10 (BioGRID) [PMID 26344197]; MPHOSPH8 (IntAct/BioGRID) [PMID 26496610]; MRTO4 (BioGRID) [PMID 26344197]; MST1R (IntAct/BioGRID) [PMID 35384245]; MT1F (IntAct/BioGRID) [PMID 25416956]; MTDH (IntAct/BioGRID) [PMID 34591612]; MTF1 (BioGRID) [PMID 28416769].
NOP2 interacts with MTREX (BioGRID) [PMID 26344197]; MTRFR (BioGRID) [PMID 32877691]; MYBBP1A (BioGRID) [PMID 21386990, 33961781]; MYC (BioGRID) [PMID 29467282, 35013218, 36424410]; MYCN (BioGRID) [PMID 35013218]; NAA40 (BioGRID) [PMID 33916271]; NAT10 (BioGRID) [PMID 26344197]; NBEAL2 (IntAct/BioGRID) [PMID 30021884]; NCBP1 (IntAct) [PMID 32960270]; NCBP2 (IntAct) [PMID 32960270]; NCL (HPRD) [PMID 15848144]; NCSTN (BioGRID) [PMID 22939629]; NDN (IntAct/BioGRID) [PMID 32529326]; NEK4 (IntAct/BioGRID) [PMID 25798074]; NFIA (BioGRID) [PMID 22939629]; NFX1 (BioGRID) [PMID 31059266]; NHLH1 (IntAct/BioGRID) [PMID 35140242]; NHLRC2 (BioGRID) [PMID 31594818]; NIFK (BioGRID) [PMID 22939629, 26186194, 26344197, 34079125]; NIP7 (IntAct/BioGRID) [PMID 26344197, 30021884, 33961781, 35271311]; NKX2-5 (IntAct/BioGRID) [PMID 35140242]; NOC2L (BioGRID) [PMID 26344197, 33961781]; NOC3L (BioGRID) [PMID 26344197, 33961781]; NOL12 (BioGRID) [PMID 26186194]; NOL6 (BioGRID) [PMID 26344197].
NOP2 interacts with NOL8 (BioGRID) [PMID 33961781]; NOLC1 (BioGRID/HPRD) [PMID 15848144, 26344197]; NONO (HPRD) [PMID 15848144]; NOP53 (IntAct/BioGRID) [PMID 28514442]; NOP56 (IntAct/BioGRID) [PMID 22939629, 26344197, 26496610, 34079125]; NOP58 (BioGRID) [PMID 22939629, 26344197]; NPM1 (IntAct/BioGRID/HPRD) [PMID 8089149, 15848144, 26186194, 28514442, 33961781]; NPM3 (BioGRID) [PMID 33961781]; NR2C2 (BioGRID) [PMID 30463901]; NSA2 (BioGRID) [PMID 26344197, 33961781]; NTRK1 (BioGRID) [PMID 25921289]; NUFIP1 (BioGRID) [PMID 33961781]; NUPR1 (BioGRID) [PMID 32780723]; NVL (BioGRID) [PMID 33961781]; OASL (IntAct/BioGRID) [PMID 30833792]; OBSL1 (BioGRID) [PMID 24711643]; OXER1 (BioGRID) [PMID 36348010]; PARP1 (BioGRID/HPRD) [PMID 15848144, 34079125]; PAXIP1 (BioGRID) [PMID 22990118]; PCNX1 (IntAct/BioGRID) [PMID 30021884]; PDCD11 (BioGRID) [PMID 33961781]; PES1 (BioGRID) [PMID 25825154, 26344197]; PHB1 (BioGRID) [PMID 27025967]; PIAS1 (HPRD) [PMID 15848144]; PIH1D1 (BioGRID) [PMID 28515276].
NOP2 interacts with PINK1 (BioGRID) [PMID 31300519]; PITX2 (BioGRID) [PMID 33961781]; PLEKHA4 (BioGRID) [PMID 31091453]; POLR1G (BioGRID) [PMID 34079125]; PPAN (BioGRID) [PMID 33961781]; PPARG (BioGRID) [PMID 30699358]; PPP1CC (BioGRID) [PMID 30344098]; PRC1 (BioGRID) [PMID 31586073]; PRKDC (HPRD) [PMID 15848144]; PRKN (BioGRID) [PMID 35256949, 35509820]; PRKRA (BioGRID) [PMID 33961781]; PRMT1 (BioGRID) [PMID 34728620]; PRPF8 (BioGRID/HPRD) [PMID 15848144, 26344197]; PRR11 (IntAct/BioGRID) [PMID 26186194, 28514442]; PTPN6 (BioGRID) [PMID 28675297]; PTPRJ (HPRD) [PMID 12370829]; PUM3 (IntAct/BioGRID) [PMID 26344197, 28514442, 33961781]; PURG (BioGRID) [PMID 33961781]; PVT1 (BioGRID) [PMID 36348010]; RAB2B (BioGRID) [PMID 34133714]; RAF1 (BioGRID) [PMID 36244648]; RANBP9 (BioGRID) [PMID 35833506]; RARA (BioGRID) [PMID 26186194, 28514442, 33961781]; RBM28 (IntAct/BioGRID) [PMID 26344197, 30021884, 33961781]; RBM34 (IntAct/BioGRID) [PMID 28514442, 33961781].
NOP2 interacts with RBM39 (BioGRID) [PMID 28302793]; RBM4 (IntAct/BioGRID) [PMID 28514442, 33961781]; RBM8A (BioGRID) [PMID 35271311]; RBX1 (BioGRID) [PMID 30349055]; RC3H1 (BioGRID) [PMID 30209976]; RC3H2 (BioGRID) [PMID 30209976]; RCHY1 (BioGRID) [PMID 34091597]; RECQL4 (BioGRID) [PMID 29229926]; REXO4 (BioGRID) [PMID 33961781]; RIGI (BioGRID) [PMID 32513696]; RNF113A (BioGRID) [PMID 35819319]; RNF2 (BioGRID) [PMID 24457600]; RNF4 (BioGRID) [PMID 29180619, 32521226]; RPF1 (BioGRID) [PMID 33961781]; RPF2 (BioGRID) [PMID 26344197, 33961781]; RPL10 (IntAct/BioGRID) [PMID 26496610]; RPL10A (BioGRID) [PMID 26186194]; RPL11 (BioGRID) [PMID 22939629, 26344197, 33961781]; RPL13 (BioGRID) [PMID 33961781]; RPL14 (IntAct/BioGRID) [PMID 26186194, 28514442, 33961781]; RPL15 (BioGRID) [PMID 22939629, 33961781]; RPL17 (BioGRID) [PMID 33961781]; RPL18 (IntAct/BioGRID) [PMID 22939629, 28514442, 33961781]; RPL18A (IntAct/BioGRID) [PMID 22939629, 26344197, 28514442, 33961781]; RPL19 (BioGRID) [PMID 22939629].
NOP2 interacts with RPL23 (BioGRID) [PMID 22939629]; RPL23A (BioGRID) [PMID 22939629]; RPL26 (BioGRID) [PMID 33961781]; RPL26L1 (BioGRID) [PMID 33961781]; RPL28 (BioGRID) [PMID 33961781]; RPL3 (BioGRID) [PMID 33961781]; RPL30 (IntAct/BioGRID) [PMID 22939629, 28514442, 33961781]; RPL31 (BioGRID) [PMID 34079125]; RPL32 (BioGRID) [PMID 33961781]; RPL36 (BioGRID) [PMID 33961781]; RPL36AL (BioGRID) [PMID 33961781]; RPL37A (IntAct/BioGRID) [PMID 28514442, 33961781]; RPL4 (BioGRID) [PMID 22939629, 33961781]; RPL5 (BioGRID) [PMID 22939629, 33961781, 35271311]; RPL6 (BioGRID) [PMID 22939629, 26186194]; RPL7 (BioGRID) [PMID 22939629, 33961781]; RPL7A (BioGRID) [PMID 33961781]; RPL8 (IntAct/BioGRID) [PMID 26186194, 28514442, 33961781]; RPLP0 (BioGRID) [PMID 33961781]; RPLP0P6 (BioGRID) [PMID 22939629]; RPLP2 (BioGRID) [PMID 33961781]; RPS15A (BioGRID) [PMID 22939629]; RPS16 (BioGRID) [PMID 35271311]; RPS2 (BioGRID) [PMID 22939629]; RPS24 (BioGRID) [PMID 34079125].
NOP2 interacts with RPS26P11 (BioGRID) [PMID 33961781]; RPS3A (BioGRID) [PMID 33961781]; RPS4X (BioGRID) [PMID 22939629]; RPS5 (BioGRID) [PMID 22939629]; RPS6 (IntAct/BioGRID) [PMID 22939629, 29568061, 33961781, 34079125]; RPS7 (BioGRID) [PMID 22939629]; RPS8 (BioGRID) [PMID 22939629]; RRP1B (IntAct) [PMID 20926688]; RRP8 (BioGRID) [PMID 33961781]; RRS1 (BioGRID) [PMID 22939629, 26344197, 33961781]; RSBN1 (BioGRID) [PMID 33961781]; RSL1D1 (BioGRID) [PMID 22939629]; SART3 (IntAct/BioGRID) [PMID 28514442]; SF3B1 (HPRD) [PMID 15848144]; SF3B3 (HPRD) [PMID 15848144]; SFPQ (HPRD) [PMID 15848144]; SIRT6 (BioGRID) [PMID 34244565]; SIRT7 (BioGRID) [PMID 22586326]; SMC3 (BioGRID) [PMID 31010829]; SMC5 (IntAct) [PMID 36373674]; SNIP1 (BioGRID) [PMID 30404004]; SNRNP200 (HPRD) [PMID 15848144]; SNRNP70 (BioGRID) [PMID 29802200]; SNRPA1 (HPRD) [PMID 15848144]; SORT1 (IntAct/BioGRID) [PMID 26496610].
NOP2 interacts with SOX15 (IntAct/BioGRID) [PMID 35140242]; SOX2 (IntAct/BioGRID) [PMID 34732716, 35140242]; SPTY2D1 (BioGRID) [PMID 33961781]; SRP68 (IntAct/BioGRID) [PMID 28514442, 33961781, 35271311]; SRPK1 (BioGRID) [PMID 26344197]; SRPK2 (IntAct/BioGRID) [PMID 23602568, 26344197, 33961781]; SRPK3 (IntAct/BioGRID) [PMID 23602568, 33961781]; SRSF1 (HPRD) [PMID 15848144]; SRSF3 (BioGRID) [PMID 26344197]; SRSF5 (BioGRID) [PMID 33961781]; SRSF6 (BioGRID) [PMID 33961781]; SSRP1 (BioGRID) [PMID 22939629]; STAU1 (BioGRID) [PMID 29395067, 33961781, 36232890]; STIP1 (BioGRID) [PMID 33239621]; SUMO2 (BioGRID) [PMID 19394292]; SURF6 (BioGRID) [PMID 33961781]; SUZ12 (BioGRID) [PMID 24457600]; SYNCRIP (IntAct/BioGRID) [PMID 26496610]; TAF1A (BioGRID) [PMID 33961781]; TAF1C (BioGRID) [PMID 33961781]; TAF1D (BioGRID) [PMID 33961781]; TARDBP (BioGRID) [PMID 20020773]; TCOF1 (HPRD) [PMID 15848144]; THAP7 (IntAct/BioGRID) [PMID 26186194, 28514442]; TIPARP (BioGRID) [PMID 35439318].
NOP2 interacts with TLX2 (IntAct/BioGRID) [PMID 35140242]; TOP1 (IntAct/BioGRID/HPRD) [PMID 15848144, 26344197]; TOP2A (BioGRID/HPRD) [PMID 15848144, 26344197]; TOP3B (IntAct/BioGRID) [PMID 24981860]; TP53 (BioGRID) [PMID 32807901]; TRAP1 (BioGRID) [PMID 35271311]; TRIM64 (BioGRID) [PMID 36229750]; TRIM67 (BioGRID) [PMID 36215168]; TTF1 (BioGRID) [PMID 33961781]; TUT7 (BioGRID) [PMID 33961781]; UBE2I (BioGRID) [PMID 19596686]; UFL1 (BioGRID) [PMID 32807901]; URB1 (BioGRID) [PMID 33961781]; URB2 (BioGRID) [PMID 33961781]; USP7 (BioGRID) [PMID 36243803]; UTP14A (BioGRID) [PMID 26344197]; UTP15 (BioGRID) [PMID 33961781]; UTP23 (BioGRID) [PMID 33961781]; VPS52 (IntAct/BioGRID) [PMID 25416956]; WDR36 (BioGRID) [PMID 33961781]; WDR46 (BioGRID) [PMID 28514442, 33961781]; WDR5 (BioGRID) [PMID 33022573]; WWP2 (BioGRID) [PMID 31048545]; XPC (IntAct) [PMID 34591642]; XRCC6 (BioGRID) [PMID 30585729].
NOP2 interacts with YTHDC2 (BioGRID) [PMID 33961781]; ZBTB2 (BioGRID) [PMID 33301849]; ZC3H18 (IntAct/BioGRID) [PMID 29298432]; ZC3H3 (BioGRID) [PMID 26186194]; ZC3HAV1 (IntAct/BioGRID) [PMID 28514442, 33961781]; ZDHHC5 (IntAct) [PMID 31402609]; ZNF107 (BioGRID) [PMID 33961781]; ZNF189 (BioGRID) [PMID 33961781]; ZNF22 (BioGRID) [PMID 33961781]; ZNF317 (BioGRID) [PMID 33961781]; ZNF320 (BioGRID) [PMID 33961781]; ZNF330 (BioGRID) [PMID 34079125]; ZNF346 (BioGRID) [PMID 33961781]; ZNF430 (BioGRID) [PMID 33961781]; ZNF431 (BioGRID) [PMID 33961781]; ZNF445 (BioGRID) [PMID 33961781]; ZNF467 (BioGRID) [PMID 33961781]; ZNF48 (BioGRID) [PMID 33961781]; ZNF512 (IntAct/BioGRID) [PMID 28514442]; ZNF624 (BioGRID) [PMID 33961781]; ZNF668 (BioGRID) [PMID 33961781]; ZNF7 (BioGRID) [PMID 33961781]; ZNF724 (BioGRID) [PMID 33961781]; ZNF746 (BioGRID) [PMID 25315684, 33961781]; ZNF770 (BioGRID) [PMID 33961781].
NOP2 interacts with ZNF791 (BioGRID) [PMID 33961781]; ZNF84 (IntAct/BioGRID) [PMID 30021884]; ZNF92 (BioGRID) [PMID 33961781]; ZRANB1 (BioGRID) [PMID 35944360].